aerobic respiration (GO:0009060)
Drosophila melanogaster, FlyEnrichr library GO Biological Process 2018

Set type: genes annotated to a Gene Ontology biological process

Genes (15):
- UQCR-14 (Ubiquinol-cytochrome c reductase 14 kDa subunit)
- ND-20L (NADH dehydrogenase (ubiquinone) 20 kDa subunit-like)
- ox (oxen)
- UQCR-11 (Ubiquinol-cytochrome c reductase 11 kDa subunit)
- UQCR-11L (Ubiquinol-cytochrome c reductase 11 kDa subunit-like)
- UQCR-C1 (Ubiquinol-cytochrome c reductase core protein 1)
- UQCR-14L (Ubiquinol-cytochrome c reductase 14 kDa subunit-like)
- Cox11 (Cytochrome c oxidase copper chaperone COX11)
- ND-20 (NADH dehydrogenase (ubiquinone) 20 kDa subunit)
- levy (levy)
- ND-23 (NADH dehydrogenase (ubiquinone) 23 kDa subunit)
- COX6AL (Cytochrome c oxidase subunit 6A-like)
- SdhBL (Succinate dehydrogenase, subunit B (iron-sulfur)-like)
- l(3)87Df (lethal (3) 87Df)
- SdhB (Succinate dehydrogenase, subunit B (iron-sulfur))
